Organism: Mus musculus
Source: Mouse Genome Informatics, Mammalian Phenotype annotations of single-gene genotypes

Genes whose perturbation gives this phenotype (2):
- Nphp1 (nephronophthisis 1 (juvenile) homolog (human)): Nphp1<em1Lisu>/Nphp1<em1Lisu> PMID:34415307
- Umod (uromodulin): Umod<em1Duf>/Umod<+> PMID:28990932

Phenotype: isosthenuria
inability of the kidneys to produce either a concentrated or a dilute urine; refers to a state in chronic renal disease in which the kidney cannot form urine with a higher or a lower specific gravity (concentration) than that of protein-free plasma; the specific gravity of the urine becomes fixed, irrespective of the fluid intake
Identifier: MP:0013305
Synonyms: impaired urine-concentrating ability; urine concentrating defect
Parent terms: is a abnormal kidney physiology
